leucine-tRNA ligase activity
Escherichia coli K-12, Gene Ontology annotations

Catalysis of the reaction: leucine + ATP + tRNA(Leu) = AMP + diphosphate + 2 H+ + Leu-tRNA(Leu).

Identifier: GO:0004823
Synonyms: leucyl-tRNA synthetase activity
Parent terms: is a aminoacyl-tRNA ligase activity
Aspect: molecular function
Evidence codes: IBA biological aspect of ancestor; IDA direct assay; IEA electronic annotation

Genes annotated directly (1):
- leuS (leucine--tRNA ligase): enables, IDA PMID:10024478; IEA; IBA
